YEATS2 (Homo sapiens): relations recorded in MSigDB transcription factor motif sets

YEATS2 has its expression controlled by ARNT; ATF1; ELK1; HIF1A; MAX; MAZ; MYC; SOX9; SP1.